Organism: Mus musculus
Source: Gene Ontology annotations
Aspect: molecular function
Evidence codes: IBA biological aspect of ancestor; IDA direct assay; IEA electronic annotation; ISO sequence orthology; ISS sequence or structural similarity

Genes annotated directly (3):
- Cacna1g: enables, IDA (occurs in sinoatrial node) PMID:16690884; IBA; ISO; IEA
- Cacna1h: enables, IBA; ISO; ISS PMID:9670923
- Cacna1i: enables, ISO; IBA

GO term: low voltage-gated calcium channel activity
Enables the transmembrane transfer of a calcium ion by a low voltage-gated channel. A low voltage-gated channel is a channel whose open state is dependent on low voltage across the membrane in which it is embedded.
Identifier: GO:0008332
Synonyms: low voltage gated calcium channel activity; low voltage-dependent calcium channel activity
Parent terms: is a voltage-gated calcium channel activity
